Disease: autosomal dominant intellectual developmental disorder 66
Species: Homo sapiens
Database: Rat Genome Database disease ontology annotations
Description: An autosomal dominant intellectual developmental disorder characterized by global developmental delay with mildly to moderately impaired intellectual development and mild speech delay that has material basis in heterozygous mutation in the ATP2B1 gene on chromosome 12q21.
Identifier: DOID:0061039
Synonyms: ATP2B1-RELATED DISORDER; autosomal dominant mental retardation 66; MRD66
Parent terms: is a autosomal dominant intellectual developmental disorder
Evidence codes: IAGP association of genotype and phenotype

Genes annotated directly (1):
- ATP2B1 (ATPase plasma membrane Ca2+ transporting 1): IAGP from ClinVar; IAGP from OMIM; IAGP from ClinVar PMID:15178683; 2 more
